Organism: Homo sapiens
Source: Harmonizome dataset TargetScan Predicted Nonconserved microRNA Targets
Set type: microRNA
Association: target gene-microRNA associations predicted using nonconserved miRNA seed sequences
Measurement: association by computational motif search

Genes (304):
NR2C2 KRT37 WDR76 SUMO1 PACRGL NIFK KAAG1 POC5 MARK3 ATXN3L TPMT GBP1 TUBGCP3 SMIM20 FEZ1 APOBEC4 CRHBP FOXR2 HNRNPF ZNF624 GAL CEP70 MMP7 MARCHF6 ZFTRAF1
MUC17 SNURF CALML4 NUP54 ADM NEK1 SNRPN SLC17A8 COMMD2 ADD3 CD226 POPDC3 JCHAIN SLC17A4 NAP1L5 ETAA1 PDK3 CCBE1 PLA2G2A RIOK2 CENPS CCDC14 BEX3 IL36G ANXA10
HMGCS2 SANBR FHL5 DSEL YTHDF3 INPP1 PARP4 BBS12 BCL7A GABPB1 TSPAN7 ODAPH GBP3 FGL2 MCMDC2 AKAP12 CILK1 EPS8L2 CHRNB1 SPP1 MYBL1 RTL3 ADCY7 SULT2A1 MTPAP
DYNC1I1 BEX5 MAPKAP1 DTHD1 EIF1B KDSR CD300LG OPRM1 CCER1 IL11 SAYSD1 PATE3 MYOZ2 ABCB5 MICU3 ACTN2 ZFP30 SHROOM4 ERAP2 REG1A OSMR ARHGAP29 ECT2 MTHFD2L PAXBP1
COL11A1 CHM KRT222 TAX1BP1 EIF1AY ALDH8A1 TTC5 ASPH CCDC34 PTPRZ1 TCEAL1 IQSEC1 ELK4 PRSS35 TRIM5 ETFRF1 AKR1C2 P2RY12 KCNT2 MID2 TARBP1 RGS17 XKR6 GNPDA2 CXCL11
CMTR2 SLC30A7 POLR2K TACR3 VTA1 FGD6 GNRHR SNRK TMEM43 GDNF INSIG2 TRIM32 HAL NUP35 NKAPD1 PKP4 HRNR EYS ZNF772 SOX5 PRDM4 KIDINS220 NAPEPLD PSMA1 XRCC2
EFR3A SETBP1 OPA1 UBN1 BAG2 GOLGA7 CREM PPFIA2 PPP2R2B GLUL ABCA5 ELMOD2 LIAT1 ZNF143 PRDM2 NRG1 GOPC ZNF395 VPS13A LRRTM4 HEPHL1 SLC5A3 CSGALNACT2 PAQR3 FSTL5
PKP2 WDR73 OTUB2 DNAJC10 FAHD1 ZNF277 COL4A3 ELF2 TTC16 FMNL2 ADAMTS1 ALDH1B1 RGS1 PAX8 ZNF254 ERMP1 VPS37A OTOGL KBTBD6 LEFTY2 TJP2 CXCL3 NEFL GAB1 SLC6A20
TMEM170B SETX PPP1CC DPY19L4 EVI2A NUB1 PRAMEF14 GUCY1A1 MTMR1 PTP4A2 ENY2 MAP4K5 ZNF236 LARS2 LOC400736 LPIN2 LBR TRIM14 ARL4C FAIM2 SLC68A1 PCDHA9 TMEM87B LRCH2 FAM111B
SLC10A7 HMCN1 RNMT LRRIQ3 FAM3C RAG1 MPP4 MRM2 IMPA1 PEDS1-UBE2V1 EMC6 LGR4 TTLL7 MS4A10 CA13 PELI1 ZNF587 ZXDB VPS45 ELP1 FBXO28 UBE2V1 MYH7 FGFR1OP2 ELOVL2
TDG DLC1 MTMR7 STAU2 LAPTM5 NEK4 AKAP5 PKLR NF1 CLIP4 VAX1 TLCD5 ETV1 POLI UNC80 UBE2D4 CISD2 VCF2 IBTK CXorf49B LONP2 NR4A3 ADH4 THAP11 CXorf49
RAI14 TFEC PDZRN3 RHOT1 NPHS2 CALCA TIGD6 ZNF417 SHC4 ARL6 E2F3 CPNE3 CLDN16 PRSS23 ZC3H6 CLDND1 CAB39L YIPF4 CORIN PTGFR ZDHHC2 MAN2A1 PLCB4 MBD1 RRAS2
ABI1 EML1 PKHD1L1 IL33

Gene list: hsa-miR-302f
microRNA 302f. microRNAs (miRNAs) are short (20-24 nt) non-coding RNAs that are involved in post-transcriptional regulation of gene expression in multicellular organisms by affecting both the stability and translation of mRNAs. miRNAs are transcribed by RNA polymerase II as part of capped and polyadenylated primary transcripts (pri-miRNAs) that can be either protein-coding or non-coding. The primary transcript is cleaved by the Drosha ribonuclease III enzyme to produce an approximately 70-nt stem-loop precursor miRNA (pre-miRNA), which is further cleaved by the cytoplasmic Dicer ribonuclease to generate the mature miRNA and antisense miRNA star (miRNA*) products. The mature miRNA is incorporated into a RNA-induced silencing complex (RISC), which recognizes target mRNAs through imperfect base pairing with the miRNA and most commonly results in translational inhibition or destabilization of the target mRNA. The RefSeq represents the predicted microRNA stem-loop. [provided by RefSeq, Sep 2009] (NCBI Entrez Gene Database, 100302131)
Link: http://www.targetscan.org/cgi-bin/targetscan/vert_70/targetscan.cgi?mirg=hsa-miR-302f
